GOBP_REGULATION_OF_NOTCH_SIGNALING_PATHWAY
Homo sapiens, MSigDB 2026.2.Hs, GO biological process

regulation of Notch signaling pathway

Exact source: GO:0008593

Members (96):
CHAC1, NLE1, MIR212, KIT, YAP1, DLK2, HEY1, ROBO2, TGFB2, GATA5, HEY2, NOTCH2NLC, GALNT11, DTX3, ITGB1BP1, STAT3, DTX1, PRKCI, JAG2, TSPAN14, PDCD10, MAGEA1, AAK1, CCN3, MMP14,
EGFL7, WNT1, DLK1, OVOL2, MIR1224, ADAM10, SYNJ2BP, DLL4, MIR141, NOD2, TCIM, CD46, ZMIZ1, SRC, YTHDF2, NOTCH2NLA, YJEFN3, KCTD1, EPN2, POFUT1, GDF2, HES5, MRPL4, CCNC, CBFA2T2,
DLL3, TSPEAR, TSPAN15, ROBO1, NOS3, MIR126, NEURL1, METTL3, POGLUT1, RHBDF2, AKT1, MESP1, MFNG, LLGL1, NOTCH2NLB, PRAG1, TM2D1, HIF1AN, ENHO, TP63, SREBF2, BEND6, HES1, ACVRL1, LLGL2,
TM2D2, BMP2K, TM2D3, WWP2, LFNG, RFNG, IL6ST, JAG1, NRARP, ARRB1, MIR200C, RMP64, DLL1, GATA2, ARRDC1, GDPD5, ZBTB7A, RITA1, FBXW7, CDK3, TSPAN5
